Organism: Homo sapiens
Source: ChEA3 tissue library, muscle
Content: genes co-expressed with the factor in samples of this tissue

Co-expressed genes (300):
KDM4D, ZBED8L, SMG8, AC084219.2, ZNF317, ZNF473, ZNF311, ZSWIM3, MRGBP, CDPF1, PINX1, CCRL2, TRAIP, BFAR, GPR156, CHST8, ZNF416, ZMYND19, RBAK-RBAKDN, TCP1, TRMT10A, TRAF2, UQCC4, FDXACB1, MED20,
CACYBP, CBX8, BTN2A3P, CAPSL, RP11-729L2.2, POLR2B, PHF5A, SCGN, POU3F1, RP11-318A15.7, C8orf44-SGK3, FOXD4L1, FAM53A, PCGF6, ZNF222, C10orf88, ODAD4, BOLA1, RP11-724O16.1, CD2BP2, RP11-259P6.3, H2BP2, TMEM86A, NUDC, AFG2B,
HPCA, WRAP53, AUNIP, XXBAC-BPG248L24.12, CCDC134, VN2R19P, ZNF696, DDX39A, PRSS57, MSGN1, ZNF730, DCK, RP11-342F17.2, TRUB1, RP11-347H15.2, USF1, CFAP20, SIRT6, RP11-511I11.1, PCMTD1P7, LONRF2P2, ABT1, GSR, MED30, RP1-261G23.4,
RP11-1K3.1, TMEM79, CR1L, STIP1, EXOC5P1, AURKA, LRRC40, RP11-589N15.1, DNAJB5P1, RETN, TRGV10, SLBP, TMCC1P1, H2AC12, OR7E148P, SRRM5, TUBBP1, ZNF627, EXOC3L1, AL358852.1, SNRNP40, TIGD2, MARK3P3, AC006427.2, EEF1B2,
ACTRT3, CDKN2D, CCNB3, ZSCAN23, ZNF691, RP5-874C20.8, GIP, PYM1, AAGAB, RP5-1132H15.3, PRPF4, SARDH, GTF2H3, SEPTIN7P3, CCT8, PLK4, PPP1R8, TAF7, CCDC71, WDCP, F9, GPHRB, CCT7, HBZ, C10orf55,
DEDD2, SAAL1, ATRIP, PMS2P2, CTD-2213F21.1, NXT1, R3HCC1L, AC010522.1, SUGP1, ZNF474, GSTA9P, FTSJ3, EIPR1, FKBPL, RAE1, FRMD7, CSTF2, BFSP1, AGAP14P, IL23A, AC006449.1, AC006449.2, TEX22, RP5-875O13.7, AHSA1,
CCT6A, ZNF582, EIF4H, PPM1G, UBE2C, ZNF887P, VIPAS39, METAP2, PSMG1, ILF2, RFESD, CD80, SDR16C5, KIF20B, TIMM8A, ZNF367, XRCC6, RP11-475E11.9, DNASE1L2, ADM5, SMIM21, KNSTRN, CDKN2C, ZNF287, ZKSCAN4,
CRYBB1, C18ORF21, TRAM1L1, FRMPD2B, TEFM, DUS4L, RCC1, AD000671.6, RP11-474G23.1, CDCA2, KIF15, C9, TOMM22, CCT3, EIF4A1, H4C11, NUF2, SDHAF1, CIP2A, SHLD3, ARMCX5, THAP12P7, GPATCH3, CCNE1, ARHGAP11A,
TTK, CTD-3138B18.4, MRFAP1, FANCG, THOC6, RHNO1, XRCC6P1, ARL6IP6, YTHDF2, EIF4A3, RRM1, CYP2D7, AKAP3, TOE1, SET, RIPPLY1, ZBTB9, TIGD3, CENPQ, C19orf81, GDF9, DNAAF2, PLEKHB2, UTP18, GLMN,
DKC1, RANBP1, JAGN1, TIPRL, PHB2, RPS7, C2CD4B, AC004076.9, KARS1, POP4, UNC50, LSM4, ZSCAN32, HPS6, AC012358.4, CENPO, RP11-564D11.3, MGME1, ELP5, TRIM16, PRELID3B, ETF1, ZNF212, NOL11, B4GALT3,
CENPE, DSN1, RACGAP1, GTPBP4, RRP9, RPF1, SNAP47, RPL7A, MRPL55, SYS1-DBNDD2, ZNRD2, HMGB2, DOLPP1, SPAG5, NPM3, ASPHD2, ZNF879, LRR1, HNRNPF, METTL1, SLC25A15, C19orf44, WDHD1, SURF2, EPHX3,
LRRC42, H3C13, CFAP119, DSCC1, MCMBP, SAE1, DLGAP5, RPS11, TMEM187, NCAPD2, ENTR1, DBF4, SKA3, TOMM20, CHAC2, HTRA2, CCDC188, NCAPG, VCF1, UHRF1, CCT5, HOXA10-HOXA9, KCTD5, CCNA2, PSMB4

Transcription factor: ZNF77 (zinc finger protein 77)
